Organism: Homo sapiens
Source: Harmonizome dataset Sanger Dependency Map Cancer Cell Line Proteomics
Set type: cell line
Association: gene-cell line associations by differential expression of genes across cell lines
Measurement: protein expression by mass spectrometry

Higher abundance (98):
MRPS2 MRPL4 RAB2A THOC5 HELZ TIMM44 GADD45GIP1 MRPS23 MRPL23 ESYT2 COA7 OS9 VTI1B CPT2 HMOX1 NR2C2 MRPL41 CDK4 MGME1 TRMT10C TJP1 MRPL44 MIMS1 ZNF362 TMED5
MRPL53 VN1R110P GLS NKRF TBCE LDLR GATC MRPL17 PGAM5 MGAT4B PRPF40A TRAJ9 RALBP1 SWAP70 FAM3C GLRX5 BRAT1 MRPL13 MRPL30 POLA1 MRPL54 MRPL43 LPCAT1 ABHD11 MRPL24
RRS1 MPRIP ISOC2 ZMPSTE24 RABGAP1 SCO1 SLIT1 RNF167 GNS MRPL11 MRPL28 MRPS7 GRSF1 PIP4K2C LOC105373961 LENG1 COL1A2 STX17 MTFR2 MRPL49 ROR1 FLNC RDH13 MRPS17 MRPL14
MRPS28 PDZD11 AIFM1 SOD1 GATB YME1L1 MRPL50 TFB1M MRPS9 MRPL1 MIR3179-1 MRPL27 KLC4 PDSS2 RAB11B GTPBP10 ACSL4 MRPS35 PALS1 TIMM9 TRAP1 RDH11 HMOX2

Lower abundance (100):
ABCF3, ACTR6, ACY1, AKR7A2, AKT1S1, ASCC1, ATN1, ATP2A3, ATP7A, BCL9L, BLVRB, CCDC73, CCDC9, CDK11B, CDK5, CDK5R2, CLTCL1, COPG2, CPNE1, CTDSPL2, CUTA, DCAKD, DDX39A, DHX36, DHX8,
DNAJB2, DNAJC8, DPYD, DYNC1LI1, EEF2K, ELMOD2, EXOC5, FAM114A2, FAM91A1, FOXA1, FTH1, GDI2, GMIP, GTF2A1, H1-1, HAGH, ICMT, IFT27, ILKAP, INIP, KATNA1, KCMF1, KLF16, KRT15, LIMS1,
LOC100653005, LUC7L, MARK3, MCMBP, MED6, MGMT, MRI1, NAE1, NCK1, NEK9, NPAT, NUBP1, NUDT5, PATL1, PAXBP1, PEF1, PHF10, PIPOX, POLG, PPFIBP1, PRRC1, PSMD6, PTER, PUM1, RNF32,
RNH1, RPS6KA1, SACM1L, SDE2, SEC11A, SEC24D, SEZ6L2, SLC20A1, SLC44A2, SMNDC1, SNX1, SPC24, TIGAR, TNIP1, TOP3A, TRIM27, TRPM4, TSNAX, TSSC4, TTTY16, TXLNA, UBA2, UBR4, ZNF24, ZNF579

Set: HCC-827
cell line derived from Non-Small Cell Lung Carcinoma Tumour (Cell Model Passports, SIDM01067)
Link: https://cellmodelpassports.sanger.ac.uk/passports/SIDM01067
